# absent mandible

Organism: Mus musculus
Source: Mouse Genome Informatics, Mammalian Phenotype annotations of single-gene genotypes

missing the lower bony framework of the mouth where the inferior teeth are held

Genes whose perturbation gives this phenotype (21):
- Crkl (Crk like proto-oncogene, adaptor protein): Crkl<snoopy>/Crkl<snoopy> PMID:23469164; Crkl<snoopy>/Crkl<snoopy> PMID:25565927
- Nubp2 (nucleotide binding protein 2): Nubp2<dor>/Nubp2<dor> PMID:31733190
- b2b2110.2Clo: b2b2110.2Clo/b2b2110.2Clo
- Gldc (glycine decarboxylase): Gldc<b2b2679Clo>/Gldc<b2b2679Clo>
- Lpar4 (lysophosphatidic acid receptor 4): Lpar4<tm1Sati>/Y PMID:20713964; Lpar4<tm1Sati>/Lpar4<tm1Sati> PMID:20713964
- Foxh1 (forkhead box H1): Foxh1<b2b2662Clo>/Foxh1<b2b2662Clo>
- Dkk1 (dickkopf WNT signaling pathway inhibitor 1): Dkk1<tm1Lmgd>/Dkk1<tm1Lmgd> PMID:11702953
- b2b2738Clo: b2b2738Clo/b2b2738Clo
- Flvcr1 (feline leukemia virus subgroup C cellular receptor 1): Flvcr1<tm1Etol>/Flvcr1<tm1Etol> PMID:23187127
- Gpc3 (glypican 3): Gpc3<tm1Arge>/Y PMID:11846487
- Pgap1 (post-GPI attachment to proteins 1): Pgap1<oto>/Pgap1<oto> PMID:10529425
- Chrd (chordin): Chrd<tm1Emdr>/Chrd<tm1Emdr> PMID:19247433
- Smad2 (SMAD family member 2): Smad2<tm1Enl>/Smad2<+> PMID:9655392
- b2b2110Clo: b2b2110Clo/b2b2110Clo
- Hat1 (histone aminotransferase 1): Hat1<tm1.1Mrpa>/Hat1<tm1.1Mrpa> PMID:23754951
- Zic5 (zinc finger protein of the cerebellum 5): Zic5<tm1Sia>/Zic5<tm1Sia> PMID:15736266
- Ndst1 (N-deacetylase/N-sulfotransferase (heparan glucosaminyl) 1): Ndst1<tm1.1Grob>/Ndst1<tm1.1Grob> PMID:16020517; Ndst1<b2b2230Clo>/Ndst1<b2b2230Clo>
- b2b2815Clo: b2b2815Clo/b2b2815Clo
- Otx2 (orthodenticle homeobox 2): Otx2<tm1Sia>/Otx2<+> PMID:7590242
- Apc (APC, WNT signaling pathway regulator): Apc<Min>/Apc<tm1Tno> PMID:20084116; Apc<tm1.1Tno>/Apc<tm1Tno> PMID:20084116
- Gjb2 (gap junction protein, beta 2): Gjb2<tm3.2(Gjb1)Kwi>/Gjb2<+> PMID:21807945

Identifier: MP:0000087
Synonyms: absence of lower jaw; absence of mandible; absent lower jaw; agenesis of the lower jaw bone; agenesis of the mandible; aplasia of the lower jaw bone
Parent terms: is a abnormal mandible morphology; is a agnathia; is a decreased facial bone number
